primary ovarian insufficiency
Mus musculus, Rat Genome Database disease ontology annotations

An ovarian disease where ovaries do not produce estrogen despite high levels of circulating gonadotropins in women under 40.

Identifier: DOID:5426
Synonyms: gonadotropin resistant ovary syndrome; INHERITED PRIMARY OVARIAN FAILURE; POF; premature ovarian failure; premature ovarian insufficiency; resistant ovary syndrome
Parent terms: is a Primary Ovarian Failure
Child terms with annotated genes: primary ovarian insufficiency 1 (2); primary ovarian insufficiency 2A (1); primary ovarian insufficiency 2B (1); primary ovarian insufficiency 3 (2); primary ovarian insufficiency 5 (1); primary ovarian insufficiency 6 (1); primary ovarian insufficiency 7 (1); primary ovarian insufficiency 8 (1); primary ovarian insufficiency 9 (1); primary ovarian insufficiency 10 (1); primary ovarian insufficiency 11 (1); primary ovarian insufficiency 12 (1); primary ovarian insufficiency 13 (1); primary ovarian insufficiency 14 (1); primary ovarian insufficiency 15 (1); primary ovarian insufficiency 16 (23); primary ovarian insufficiency 17 (1); primary ovarian insufficiency 18 (1); primary ovarian insufficiency 19 (1); Premature Ovarian Failure, Familial (3); Primary Ovarian Insufficiency 20 (1); MUSCULAR DYSTROPHY, CONGENITAL HEARING LOSS, AND OVARIAN INSUFFICIENCY SYNDROME (1); Primary Ovarian Insufficiency 21 (1); Primary Ovarian Insufficiency 22 (1); Primary Ovarian Insufficiency 25 (1)
Evidence codes: IAGP association of genotype and phenotype; IMP mutant phenotype; ISO sequence orthology

Genes annotated directly (114):
- 4930447C04Rik (RIKEN cDNA 4930447C04 gene): ISO from ClinVar PMID:25741868
- Ackr3 (atypical chemokine receptor 3): ISO from ClinVar PMID:25741868
- Adamts1 (ADAM metallopeptidase with thrombospondin type 1 motif 1): ISO from ClinVar PMID:25741868
- Adamts5 (ADAM metallopeptidase with thrombospondin type 1 motif 5): ISO from ClinVar PMID:25741868
- Adamts6 (ADAM metallopeptidase with thrombospondin type 1 motif 6): ISO from ClinVar PMID:25741868
- Aff2 (AF4/FMR2 family, member 2): ISO from ClinVar PMID:25741868
- Afp (alpha fetoprotein): ISO from ClinVar PMID:25741868
- Amhr2 (anti-Mullerian hormone type 2 receptor): ISO from ClinVar PMID:25741868
- Ankrd31 (ankyrin repeat domain 31): ISO from ClinVar PMID:25741868
- Atg2a (autophagy related 2A): ISO from ClinVar PMID:25741868
- Atg7 (autophagy related 7): ISO from ClinVar PMID:25741868
- Atg9b (autophagy related 9B): ISO from ClinVar PMID:25741868
- Bbs9 (Bardet-Biedl syndrome 9): susceptibility, ISO PMID:18349106
- Birc6 (baculoviral IAP repeat-containing 6): ISO from ClinVar
- Bmal1 (basic helix-loop-helix ARNT like 1): ISO from ClinVar PMID:25741868
- Bmp15 (bone morphogenetic protein 15): susceptibility, ISO PMID:16508750
- Bmp6 (bone morphogenetic protein 6): ISO from ClinVar PMID:25741868
- Bmpr1b (bone morphogenetic protein receptor, type 1B): ISO from ClinVar PMID:25741868
- Bnc1 (basonuclin zinc finger protein 1): ISO from ClinVar PMID:25741868
- Brd3 (bromodomain containing 3): ISO from ClinVar PMID:25741868
- Brdt (bromodomain, testis-specific): ISO from ClinVar PMID:25741868
- Brwd1 (bromodomain and WD repeat domain containing 1): ISO from ClinVar PMID:25741868
- C3 (complement component 3): ISO from ClinVar PMID:25741868
- Camsap2 (calmodulin regulated spectrin-associated protein family, member 2): ISO from ClinVar PMID:25741868
- Ccdc201 (coiled coil domain 201): ISO from CTD PMID:39192094
- Ccnt2 (cyclin T2): ISO from ClinVar PMID:25741868
- Cdc7 (cell division cycle 7): ISO from ClinVar PMID:25741868
- Cenpi (centromere protein I): ISO from ClinVar PMID:25741868
- Ckb (creatine kinase, brain): ISO from ClinVar PMID:25741868
- Clpb (ClpB caseinolytic peptidase B): ISO from ClinVar
- Crocc (ciliary rootlet coiled-coil, rootletin): ISO from ClinVar PMID:25741868
- Cyp17a1 (cytochrome P450, family 17, subfamily a, polypeptide 1): ISO from ClinVar PMID:25741868
- Cyp2c38 (cytochrome P450, family 2, subfamily c, polypeptide 38): ISO from CTD PMID:15248218
- Diaph2 (diaphanous related formin 2): susceptibility, ISO PMID:9070928
- Dmrt3 (doublesex and mab-3 related transcription factor 3): ISO from ClinVar PMID:25741868
- Dnah1 (dynein, axonemal, heavy chain 1): ISO from ClinVar PMID:25741868
- Dnah6 (dynein, axonemal, heavy chain 6): ISO from ClinVar PMID:25741868
- Dppa2 (developmental pluripotency associated 2): ISO from ClinVar PMID:25741868
- Eif2b2 (eukaryotic translation initiation factor 2B, subunit 2 beta): ISO from ClinVar PMID:11704758
- Ercc1 (excision repair cross-complementing rodent repair deficiency, complementation group 1): ISO from ClinVar PMID:25741868
- Ercc6l2 (excision repair cross-complementing rodent repair deficiency, complementation group 6 like 2): ISO from ClinVar PMID:24507776
- Esrrb (estrogen related receptor, beta): ISO from ClinVar PMID:25741868
- Esrrg (estrogen-related receptor gamma): ISO from ClinVar PMID:25741868
- Fanca (Fanconi anemia, complementation group A): ISO PMID:24045675
- Fance (Fanconi anemia, complementation group E): IMP PMID:26939056
- Fmr1 (fragile X messenger ribonucleoprotein 1): ISO from CTD PMID:12548733; ISO from ClinVar PMID:25741868
- Foxl2 (forkhead box L2): ISO from ClinVar PMID:25741868
- Fyn (Fyn proto-oncogene, Src family tyrosine kinase): ISO from ClinVar PMID:25741868
- Galt (galactose-1-phosphate uridyl transferase): ISO from ClinVar PMID:17876724
- Gdf9 (growth differentiation factor 9): ISO from ClinVar PMID:25741868
- Ggps1 (geranylgeranyl diphosphate synthase 1): ISO from ClinVar PMID:25741868
- Gli1 (GLI-Kruppel family member GLI1): ISO from ClinVar PMID:25741868
- Grem1 (gremlin 1, DAN family BMP antagonist): ISO from ClinVar PMID:25741868
- Herc1 (HECT and RLD domain containing E3 ubiquitin protein ligase family member 1): ISO from ClinVar PMID:25741868
- Igf2r (insulin-like growth factor 2 receptor): ISO from ClinVar PMID:25741868
- Igsf10 (immunoglobulin superfamily, member 10): ISO from ClinVar PMID:25741868
- Khdrbs1 (KH domain containing, RNA binding, signal transduction associated 1): ISO from ClinVar PMID:25741868
- Lars2 (leucyl-tRNA synthetase, mitochondrial): ISO from ClinVar PMID:25741868
- Lepr (leptin receptor): ISO from ClinVar PMID:25741868
- Lig4 (ligase IV, DNA, ATP-dependent): ISO from ClinVar PMID:11779494
- Mcm9 (minichromosome maintenance 9 homologous recombination repair factor): ISO from ClinVar PMID:25741868
- Mecom (MDS1 and EVI1 complex locus): ISO from ClinVar PMID:17576681
- Mlh3 (mutL homolog 3): ISO from ClinVar PMID:25741868
- Mov10 (Mov10 RISC complex RNA helicase): ISO from ClinVar PMID:25741868
- Mrps22 (mitochondrial ribosomal protein S22): ISO from ClinVar PMID:31042289
- Mrps7 (mitchondrial ribosomal protein S7): ISO from ClinVar PMID:25741868
- Myc (Myc proto-oncogene, bHLH transcription factor): ISO from ClinVar PMID:25741868
- Nbas (neuroblastoma amplified sequence): ISO from ClinVar PMID:25741868
- Nbn (nibrin): ISO from ClinVar PMID:16415040
- Nek8 (NIMA (never in mitosis gene a)-related expressed kinase 8): ISO from ClinVar PMID:23418306
- Nfe2l2 (nuclear factor, erythroid derived 2, like 2): ISO from CTD PMID:26247513
- Nobox (NOBOX oogenesis homeobox): ISO from ClinVar PMID:25741868
- Nos3 (nitric oxide synthase 3, endothelial cell): ISO from ClinVar PMID:25741868
- Notch2 (notch 2): ISO from ClinVar PMID:25741868
- Nr5a1 (nuclear receptor subfamily 5, group A, member 1): ISO from CTD PMID:19246354
- Nr5a2 (nuclear receptor subfamily 5, group A, member 2): ISO from ClinVar PMID:25741868
- Ntrk1 (neurotrophic tyrosine kinase, receptor, type 1): ISO from ClinVar PMID:25741868
- Ntrk3 (neurotrophic tyrosine kinase, receptor, type 3): ISO from ClinVar PMID:25741868
- Nup107 (nucleoporin 107): ISO from ClinVar PMID:25741868
- Nup155 (nucleoporin 155): ISO from ClinVar PMID:25741868
- Padi6 (peptidyl arginine deiminase, type VI): ISO from ClinVar PMID:31042289
- Pard3 (par-3 family cell polarity regulator): ISO from ClinVar PMID:25741868
- Pex6 (peroxisomal biogenesis factor 6): ISO from ClinVar PMID:19877282
- Pik3cd (phosphatidylinositol-4,5-bisphosphate 3-kinase catalytic subunit delta): ISO from ClinVar PMID:31031754
- Polg (polymerase (DNA directed), gamma): ISO from ClinVar PMID:14635118; ISO PMID:16595552
- Por (cytochrome p450 oxidoreductase): ISO from ClinVar PMID:25741868
- Prim1 (DNA primase, p49 subunit): ISO from ClinVar PMID:25741868
- Prlr (prolactin receptor): ISO from ClinVar PMID:25741868
- Rad50 (RAD50 double strand break repair protein): ISO from ClinVar PMID:16385572
- Rad51c (RAD51 paralog C): ISO from ClinVar PMID:22476429
- Rad54l (RAD54 like (S. cerevisiae)): ISO from ClinVar PMID:25741868
- Rec8 (REC8 meiotic recombination protein): ISO from ClinVar PMID:25741868
- Rictor (RPTOR independent companion of MTOR, complex 2): ISO from ClinVar PMID:25741868
- Ryr3 (ryanodine receptor 3): ISO from ClinVar PMID:25741868
- Sh2b1 (SH2B adaptor protein 1): ISO from ClinVar PMID:25741868
- Sirt6 (sirtuin 6): ISO from ClinVar PMID:25741868
- Sox3 (SRY (sex determining region Y)-box 3): ISO from ClinVar PMID:25741868
- Ssh1 (slingshot protein phosphatase 1): ISO from ClinVar PMID:25741868
- Stag1 (STAG1 cohesin complex component): ISO from ClinVar PMID:25741868
- Stag3 (STAG3 cohesin complex component): ISO from ClinVar PMID:25741868
- Sycp2l (synaptonemal complex protein 2-like): ISO from ClinVar PMID:25741868
- Tars2 (threonyl-tRNA synthetase 2, mitochondrial (putative)): ISO from ClinVar PMID:25741868
- Tfam (transcription factor A, mitochondrial): ISO from ClinVar PMID:25741868
- Tg (thyroglobulin): ISO from ClinVar PMID:28492532
- Thbs1 (thrombospondin 1): ISO from ClinVar PMID:25741868
- Top1mt (DNA topoisomerase 1, mitochondrial): ISO from ClinVar PMID:25741868
- Trp63 (transformation related protein 63): ISO from ClinVar
- Ubr4 (ubiquitin protein ligase E3 component n-recognin 4): ISO from ClinVar PMID:25741868
- Usp53 (ubiquitin specific peptidase 53): ISO from ClinVar PMID:25741868
- Whamm (WAS protein homolog associated with actin, golgi membranes and microtubules): ISO from ClinVar PMID:25741868
- Wt1 (WT1 transcription factor): ISO from ClinVar PMID:25741868; ISO from CTD PMID:26358501
- Xpnpep2 (X-prolyl aminopeptidase (aminopeptidase P) 2, membrane-bound): ISO from CTD PMID:25568306; ISO from ClinVar PMID:25741868
- Xpo5 (exportin 5): susceptibility, ISO PMID:23549446
- Zfp462 (zinc finger protein 462): ISO from ClinVar PMID:25741868

Genes annotated directly: IAGP from MouseDO (4):
Polr3h, Exosc10, Fancf, Rnf111

Further genes annotated to more specific terms (28):
- Ago2 (argonaute RISC catalytic subunit 2)
- Amh (anti-Mullerian hormone)
- Axl (AXL receptor tyrosine kinase)
- Bmpr2 (bone morphogenetic protein receptor type 2)
- Brca2 (breast cancer 2, early onset)
- Brip1 (BRCA1 interacting protein C-terminal helicase 1)
- Ercc6 (excision repair cross-complementing rodent repair deficiency, complementation group 6)
- Fancm (Fanconi anemia, complementation group M)
- Figla (folliculogenesis specific basic helix-loop-helix)
- Fshr (follicle stimulating hormone receptor)
- Hfm1 (helicase for meiosis 1)
- Hsf2bp (heat shock transcription factor 2 binding protein)
- Kash5 (KASH domain containing 5)
- Mcm8 (minichromosome maintenance 8 homologous recombination repair factor)
- Meiob (meiosis specific with OB domains)
- Mga (MAX gene associated)
- Msh4 (mutS homolog 4)
- Msh5 (mutS homolog 5)
- Pgrmc1 (progesterone receptor membrane component 1)
- Pof1b (premature ovarian failure 1B)
- Polr2c (polymerase (RNA) II (DNA directed) polypeptide C)
- Prdm9 (PR domain containing 9)
- Smc1b (structural maintenance of chromosomes 1B)
- Sohlh1 (spermatogenesis and oogenesis specific basic helix-loop-helix 1)
- Spata22 (spermatogenesis associated 22)
- Spidr (scaffolding protein involved in DNA repair)
- Syce1 (synaptonemal complex central element protein 1)
- Xrcc2 (X-ray repair complementing 2)
